microRNA set: CENPH
Species: Homo sapiens
Database: miEAA, NPInter mature

microRNAs (2):
- hsa-miR-758-3p
- hsa-miR-409-5p
